Gene set: monogenic disease (part 2 of 2)
Species: Homo sapiens
Database: Harmonizome dataset DISEASES Text-mining Gene-Disease Association Evidence Scores
Description: A genetic disease that is the result of one or more abnormal alleles and may be dominant (a single copy of the abnormal allele is sufficient to give rise to the disease), semi-dominant, or recessive (requiring both copies of the gene to have an abnormal allele). (Human Disease Ontology, DOID_0050177)
Set type: disease
Association: gene-disease associations from automated text-mining of biomedical literature
Measurement: association by text-mining

Genes, continued:
CEP250, MEF2A, DPP6, HRC, EYS, CYP4F2, GPS1, TRRAP, CHRD, PARD6A, GLRX2, KIF3C, SLC18A2, MYL9, NPS, CUX1, DEPDC5, UCHL5, HOXD13, RBP1, DRD1, ZFPL1, FMO2, STK32B, EIF6,
IGKV3-20, TBR1, CHAT, SLC6A1, MYCL, PPIB, NUCLEOLIN, ERBB4, TOM1, VPS28, PCDH9, LDB3, IGFBP4, UBC, PHPT1, SEL1L, CDHR5, TECTA, AMPD1, TOP3B, WNT3, RABEP1, CDKL5, CDC45, KCNB1,
VPS35, PPM1E, NXN, ARID1A, ZWINT, APCDD1, CTSL, LCLAT1, PIGH, NRK, NSD3, FGF14, GREM2, WASF3, PTMS, FRMD6, PTBP1, PDE10A, EZH2, DUOX1, CARD16, FOXO1, CHKA, SIAH1, PEX5,
IL1RAPL2, ORM1, DNAJC5, TINAG, RBFOX3, BCAR1, EPPIN, INTS8, ASXL1, NPY, FA2H, EMX2, DYRK1A, EIF3H, CNTF, TMEM43, PPP1R1B, S100A3, PDE6D, MXI1, HTRA2, ID1, SLC12A1, RDH12, DKC1,
ZNF143, EFEMP1, SLCO5A1, S100G, KLK1, TCF4, MIR19A, SRRM2, RGS4, TMOD1, PACSIN1, EXOC4, DTNB, CPD, EFEMP2, PBLD, PEX6, LEF1, OCM2, NTF3, KCNH7, ARL4C, ZNF436, RNASEH1, CAVIN1,
JADE1, BCL2L11, ADGRE2, CEP97, CRKL, PDXP, SPTBN1, ISLR, HESX1, LBP, CEMIP, CACNA2D1, NDST3, CRX, SLN, RACK1, ADRA1D, HSPB8, CPLX2, UXT, HYAL1, SMAD7, REV3L, ITGA9, RASL10B,
PVALB, SGSM3, VPS29, RBCK1, LMBR1L, FGD5, PPP3CB, KIF3B, CDC14A, SLC7A11, TEAD4, FOXD3, PKHD1L1, GK, KEAP1, HAGH, FOXE1, CCL19, TRAPPC3, SMARCD1, HINFP, RFXANK, RBBP8, KRT15, MYOZ2,
TAF11, INCENP, FANCI, ZKSCAN1, TBC1D30, ITGA1, PTPRN2, GYG1, LDB1, IFT22, PLAGL1, EIF2AK2, GLUL, ADAP2, ADORA2A, MEPE, HEY2, GABRD, CNTN4, TAF7, KMO, CRIPT, CEP131, DCTN1, STOML3,
CLCN1, TEFM, RNF2, TRPM5, PTS, RNF111, FNBP1, CEND1, CTBP1, CCDC85A, SNORA29, UNC119B, ETV3, SMARCD2, TGFBR3, RNF34, ACTL6A, SLC9A6, SERAC1, LPAR6, FGF20, DNAJC12, CUL4B, HFM1, KDM4A,
GLS, FOXK1, TRAPPC8, ICAM2, EPHB4, LIPH, PLXDC2, COX15, FAM120C, SF3B4, ZNF23, PTK2, PDE1B, FOXN3, CEACAM8, IGHG2, BMP7, DRC4, TNNI1, MYH2, YWHAB, SLIT3, TRPV6, RSPH6A, SPAM1,
PRIMPOL, FBLN5, RPS28, TRIO, SMYD1, WDPCP, SLC41A3, NGFR, NMUR2, ATXN1, SYT7, KLF9, FOXRED1, SLC13A3, OSR2, SPOP, GNS, DPM2, SLC1A2, THAP1, SCARA3, ANAPC10, PC, SLC41A1, HERC2,
POP4, C1RL, F8A1, F8A2, MT-ATP8, PPA1, MEF2C, ADAMTS1, ACAN, HTR6, SOX3, DUSP1, ABAT, KIFC3, MMP20, FAU, NPAS2, TLK1, IFNA1, TNNI2, M6PR, NUFIP1, UBA6, SMC5, DPY19L2,
HMGN2, EMC10, PLCG2, MYF5, FOXK2, DEPTOR, NEBL, PDE6B, AADAT, TAF1, EPHA2, ZDHHC13, CASKIN1, EN2, SERPINB2, OCM, POLE2, SLC41A2, B4GALT1, STK36, TEK, HLA-DPB2, DIAPH3, TNR, TSR2,
PRMT1, SYNDIG1L, RGS18, TRAF4, EME1, IKBKB, CCL21, SUPT6H, TCTN2, ENAM, BLOC1S2, TAF12, SERPINA6, ATP2C1, DNM1L, AURKAIP1, EGR2, GATA4, IL17A, GMPPB, MAD2L1P1, TRAF5, DGAT2L6, RAG1, MAP4K5,
CD3G, ADD2, SH3GL3, UTP6, CLSPN, SPAG17, HSPA6, KAT2A, DRAP1, NUBP1, ITK, CLOCK, PTPN5, NPY2R, PIGC, MRM2, RNASE2, CHD3, FERMT2, EPB42, GRAP2, BCLAF1, RPS27A, TCHH, MCHR1,
CD53, NSMAF, ABCC9, SGCG, TAB2, TNNT3, PACSIN2, ITGAD, ABCA9, FAM193A, ANXA6, FGFRL1, UNC119, MYO3B, KCNT1, BAG4, ABCG1, RIPK2, CAMK2B, ASAP1, NEK7, MKI67, ABCC11, MNAT1, MSMB,
SRRM1, IRF7, PNPLA6, NBPF1, FGD4, MT2A, TMPRSS15, NDUFAB1, ABCA10, PLLP, DUT, ABCA6, TCERG1, RASD2, TMEM100, COA5, PAX1, P2RY14, RNF146, RFX3, MAPRE2, MCHR2, SEMA3C, MYOCD, MCRS1,
VGF, RIPK1, PPP1R14A, PEX1, GALNT16, DLL3, TAS2R14, FUT3, SEC24A, GAP43, TRIM63, SLC18A1, AP3D1, KIF22, DPH1, TEX28P2, TEX28, NPAS3, TPM2, GPT, TREX2, DHRS3, CCNO, MED25, CLEC19A,
ATP5MG, CRABP2, TADA1, GON4L, MAGOH, COA6, COMMD4, SFRP1, BLMH, PSMA7, EYA4, HIP1R, TBX2, ZP3, PABPC4, ECI1, OPN1SW, MAD2L1, SSTR3, YIPF4, DCC, SMARCC2, CORT, CC2D1A, SHANK1,
MIR192, ASMTL, GAD1, ATP6V0B, CAMK4, MAOA, MAPRE1, FSTL1, SCO1, GSX2, MYH11, PPP6C, PDYN, NR6A1, HOOK1, GRPR, CHD1, PPP2R5C, BASP1, RND3, PLA2G4C, PRSS12, SEC62, KRT84, TMPO,
PSMG1, CEBPB, GNG7, TRIOBP, ALX4, VGLL3, NCK1, PLK1, IGFBP6, PRKACB, COL22A1, SAMD9L, NEFH, MAGOHB, NR2F2, CDK13, SCAMP3, HSD17B6, SESN2, UGT8, KCNAB3, TARBP2, CACNA1H, ERO1A, TNRC6A,
PRKAR2A, RPL32, NXT2, PTPRJ, MMP25, CBX1, SCLT1, RTL9, ITSN1, BRD7, QPRT, AHR, NCBP1, ARFIP2, STRN, AMTN, CD1B, LRRC18, TTF2, ABRA, CDCA3, HDAC5, NSMCE2, DYNLL1, CUTA,
GSDME, CRMP1, PHF8, IPO7, SLC6A4, RAB4B, TNFRSF19, TNFRSF21, GRB10, P2RY4, FNIP2, HCRT, OSGIN2, GABBR1, TLN1, BABAM1, PDZK1, CDHR2, AMBP, CAST, DNM3, PTTG1IP, ATF2, TBK1, TBX4,
FUT7, ODAM, HYOU1, ODF1, SCAND3, FOXF2, FNIP1, BPIFA1, S100A10, NEUROG2, MED12L, NUP62, CHST11, ADGRG1, MEIS2, PLIN1, MDK, SPRR1B, MAP3K1, KRT5, FUCA1, NOP56, SLCO4A1, ERLEC1, MTMR3,
GTF2B, SPAG16, POU4F3, AKAP3, BRD4, ARL6IP5, ANO2, GCHFR, MYBPH, WWOX, PCGF2, ZNF395, AMIGO2, FAM20B, NT5M, ST3GAL4, POFUT4, IGLV5-48, TSG101, GAS2, UACA, ITGA8, EPHA7, TANK, NDUFV2,
STAU1, MREG, GRHL3, COPE, BMPER, ACAD8, EGFLAM, GANAB, LIN7B, KCNA2, PTP4A2, FKBP1B, TCF3, EXTL1, HERC1, ATF6, MID2, PRG2, RAD51D, FEM1B, ST7, HSD17B1, UBB, KMT5B, ARHGEF9,
ONECUT2, DHODH, KCNB2, GINS3, SPTAN1, GRIN2A, ICMT, RAB3A, SFTA3, DSEL, SHKBP1, NRG1, CHMP2B, GRWD1, KLK14, HOGA1, SMARCC1, RPS26, FLT4, NDST1, ASF1A, PDE4A, ROCK1, AKAP4, TIMM23,
SGCD, FPR2, PTPRB, NDUFB10, MYPN, VEGFB, SURF1, CCNT2, IL1R2, NUP98, CDH8, MYL12B, RAB31, PLXNA4, SPRR3, F2RL1, CS, COX10, SIAH2, CETN1, UBA52, KLF15, SLC17A7, DUOX2, PTPN13,
C6, SUPT5H, HDAC7, TFAP2B, PMF1, CAMK2A, FHOD3, BSX, MALL, TPR, HAO2, PRKD1, ANGPT4, PDLIM3, MUC17, GCLC, METRN, SQLE, USP6, ICAM4, FAT4, MNT, NME1-NME2, NSF, CD27,
DLX1, TCN1, FOXA3, KYAT1, PPAN, UBE2K, TRDMT1, WNT1, TPH1, REG1B, AQP5, DCTD, DNAJB6, CD2BP2, SNX3, FOXN1, PLD1, CDR1, SLC50A1, ACCS, UBXN1, COL4A2, EIF2S2, SCN3B, PFDN2,
AKAP7, GRK2, DDX56, POFUT1, ATL2, PPM1D, BAZ1A, EXOC7, BCAN, S100A12, KRT75, SRSF2, ILK, CDH2, NOS2, NFASC, HIPK2, AQP1, ERBIN, GOLGB1, SLC17A5, RHBG, SULT1E1, OAZ3, PIAS1,
PSMA2, MYO5C, RBX1, ENPP2, OPA1, STX5, RASGRF1, SMPD2, NYX, AARS2, TRDN, MYO1C, ZFY, ARHGEF1, SOX4, GDF10, RRAGC, GYPE, MC4R, SOS2, BIRC2, PGM2, HAAO, SPAG1, IMMP2L,
DDX20, P4HTM, EBP, RASAL1, C5, FGR, ACADSB, NDUFB9, CDK5, MAGI2, APOL1, LPP, LEMD3, HCN1, CTSH, RALY, RGPD1, SLC7A6, TEAD1, EIF4H, KLK4, CCR4, CHD4, GUCY2F, PODXL,
BCAS2, CARS1, KALRN, TWIST1, TSFM, DSG3, LRBA, NTF4, ACD, NPPB, MSTN, CPLX3, TMC1, UNC45B, ABCF2, BPGM, MAPK11, SLC15A4, PRPF40B, URI1, CENPE, PALB2, POLE, CAMKV, PCOLCE,
MAS1, LHX4, ANKRD6, SKI, BAG3, MYO3A, COX4I2, PARK7, NXNL1, DGAT1, KCNK6, ZMIZ1, SPARC, B4GALT3, ADRA1B, PIGN, FCGR1A, MED13, OBSCN, CCT3, ABL1, TAC3, CLEC1B, LMOD2, SARS1,
STX12, COPB1, TRAF1, ACP2, NOTCH3, SFRP4, DKK4, PFDN5, GLMN, ADIPOQ, MED13L, HOPX, KCNG2, SPTLC1, ATOH1, VPREB1, MYL11, NFE2L2, ADAMTS14, SRSF9, CPSF4, IGSF1, CRH, CSN3, CDHR1,
CCN4, ASH2L, SLC25A19, HOXB8, CHCHD2, SYNPR, PAX7, GPR162, CA12, ING1, ABHD12, FUS, MATK, AFF3, PPP2CA, AGPS, ACACA, IMPA1, ATXN2, USHBP1, EIF4EBP3, JPH1, PIGV, PRPH2, PDE5A,
UBE2S, CAPN1, NFKBIB, CASP2, EGLN2, PPP1R15A, DENR, NOS1, RNF8, NCAPD3, RPH3A, GGTLC2, CORO1A, NSUN5, NOTCH4, TRPV3, DSCC1, PARP2, SLC1A3, SSTR4, CLEC7A, PTPRZ1, CASQ1, SP100, OTX2,
MYOM2, COL6A2, ASIP, GPT2, RUVBL2, PSPN, MFN1, GCAT, PNPLA2, FUT1, MAPKAPK5, GATA2, VPS36, SYT10, KCNJ15, B3GNT6, ZNF385B, RNF4, NLRP12, RPL31, PIGT, COCH, IFNGR2, DTL, JAG2,
FAAH, MYOC, HLA-DQA1, ERC1, SLURP1, CHAF1A, SIGIRR, RARA, ANXA4, HSPA14, LEFTY1, NTS, HCK, CCN2, CACNB3, PLIN2, ZRANB1, PFKM, METTL13, HOXC8, CLDN19, SPINK2, NAP1L1, SLC16A1, HLA-DQA2,
TET2, CLIP1, SNRPA, CASP14, RBPJ, ENTPD2, SPAG5, ADCY1, TRPC4, PRPF3, MST1, RAB1A, ASMT, EEF2, BMP15, PRPF8, ZNF484, SFMBT2, STRIP1, STRIP2, NDUFAF1, DAD1, BMP1, RPAP3, VAV2,
MYO5B, ZDHHC12, SCAMP5, RSU1, COQ4, ALK, ST3GAL5, SFI1, NRGN, GPC4, SPATA13, GOLGA8G, GOLGA8F, GOLGA8EP, SLC4A11, PRNP, ARID3B, DOCK5, FNDC3A, DOCK2, PIK3CB, NBEAL1, KCNN1, GNB1, C4A,
MYO1E, CNTN1, CPB2, FKBP2, TAF10, EIF4A3, AMHR2, ZNF674, PIK3R5, PAPSS2, CDK9, ATG5, MYH1, CRB3, H1-1, CSNK2A1, COQ8B, CHURC1, PRM1, EHD1, LUM, RAB11A, HS3ST1, GLUD1, PRPF40A,
LMOD1, ICOSLG, TACR3, TFF1, UBE2V2, MTO1, AGTR1, GNAQ, MIR10B, HEPH, ABI2, NSD2, USO1, CCDC6, BAD, SLA2, PTTG1, LGMN, COX4I1, CCL20, PSIP1, ADRB1, IARS2, KHDRBS1, UNK,
AK2, FDFT1, PAEP, SGTB, ALDH18A1, CAPZA1, PRKACA, TXNDC9, SSR1, GPR155, GRIK1, TUFT1, PSMD12, STRC, ZNF423, STRCP1, RANBP1, GDF9, GREM1, SETD2, RALBP1, NCOR1, SF3B2, DMAP1, HAPLN1,
DDR1, DRD5, BEST3, TUBE1, TMPRSS11D, EDN1, SH3RF1, TNFRSF11A, PRCD, PLCH2, BIRC5, RCVRN, MAP3K10, TSKU, MFHAS1, NEIL2, CRNN, ACTA1, MFN2, ANKRD1, CSMD2, SAFB, DNAAF4, LIN28B, PROKR2,
AK6, SF3B3, MRPS22, GP6, FAAP24, MBP, GABARAP, NBR1, COQ2, COIL, UVRAG, NPY5R, CCL22, ENTPD5, BCAM, RPS9, FRMPD1, SOX13, HIF1AN, SSRP1, KIF20B, KCNIP2, HTR1F, NAT10, SLC4A7,
ZC3H13, HDAC8, CLEC3A, DOCK4, FZD1, MIRLET7C, PRELP, ANAPC5, FUT8, GPSM1, GPRASP2, CHRDL2, NIPA1, VIPR2, RBPMS, MAPKAPK2, PTPRU, DOCK7, SSB, SLC17A6, NFYB, KRT7, C19orf12, ITSN2, AMBN,
MRPL12, FAN1, CLEC2B, MAP7, MLF1, SCRIB, CROCC, PDGFD, COQ9, MTA3, OTUD4, CAVIN4, LHX3, RHOB, TRPM4, SUMO1, OPA3, GSTT2, MECR, PCLAF, DCD, DAP3, IRX5, HTN1, HSPB2,
UBE2I, PNMA1, GSG1L, LHX1, LEPR, ERN1, PPP1R9A, GPR148, GABPB1, NFATC2, ZFX, SPRED3, TOR1A, CDK20, ACSL1, AADACL3, GUCA1A, GSTT2B, VAMP8, SLC25A3, PTPRH, FZD3, DNAJB8, OTUD4P1, ABCB5,
KCNH3, FZD8, MRC2, GPM6B, GRINA, NR1H2, CDC5L, HADH, PSMD4, GP9, NAPA, CHRND, EMP1, RBM10, DYRK2, BCHE, GRM2, PPP2R2B, SSBP1, SETD1A, PCBD1, ABCC5, RRS1, AOPEP, SIM1,
KLK11, DLG1, CDK11A, SDCBP, SELPLG, SERPINB8, SYTL4, TRADD, SNHG12, MAP3K5, PSME3, ULBP1, PDGFC, KRT3, ARTN, GRIK2, ALG12, RBP2, GPBAR1, MEP1B, RPL10, GET4, RORA, C11orf40, RIMS1,
ELAVL2, TENT4A, RAP1A, MAP2K3, ATP2B2, H2BC26, TRIM4, TAF4, ZDHHC15, ACAD9, H2BC18, HMGCS2, NIPSNAP1, EPS8, NOX4, MEIS1, EMX1, PDC, RAPGEF3, SHARPIN, DIAPH1, HNRNPM, PALS1, H2BC1, MAGEA4,
POLA1, H2BC5, H2BC9, SCN1A, CSRP2, RGL2, IL11, ABHD6, OPCML, COQ6, HELT, MMP26, STX4, GABRA5, GBP1, NMNAT1, SSTR5, NOP14, CBX4, CDKN3, PAQR7, NR2F1, GP1BA, BUB3, LAYN,
TOMM20, RAD51C, GIT1, HHEX, FOXF1, SGSH, TRAF7, H2BC7, H2BC4, TSPY3, TSPY10, RRAGB, LCA5, PI4KB, NAA15, DOLK, ITGB1BP2, ALYREF, VANGL2, DLG5, LGR5, PROK2, CACNA1D, VAMP1, APC2,
OR10R2, SPTBN2, ERVW-1, PYGB, FREM3, PSMA5, PTGS1, CHRM4, RAD51AP1, PYGL, MARS1, IGHV3-30, GPD1, CLDN11, TCF20, GCM2, TTC28, S100A2, NDE1, MAOB, LDHA, CPSF1, CARMIL1, PPP5C, OPTN,
ZP2, DCTN3, ME3, TAGLN, SALL4, HHIP, CRTAP, NEFL, PRPF31, ATP5MC3, PSMC3, GIT2, NSG1, RBM20, ORAI1, ARHGAP6, FZR1, EEF1D, COX17, IGKV1D-42, AKAP8L, PAICS, CPLX1, MCC, TBX20,
DCAF1, PLAC8, HTR1E, PTPRO, MAX, NTM, BCL11B, P3H1, POLR2A, AIM2, RCN1, CCN5, EIF2AK4, CACNB1, IRX4, RCHY1, PGPEP1, LIMK1, NOTUM, CEP104, CARD9, KCNK1, DYRK1B, SLC39A6, SYCN,
KIAA1549, RANBP2, EFHC2, SLC25A16, TMPRSS4, MFGE8, KISS1R, MTMR6, CRLF3, PPIF, BARD1, HRH1, NFYA, CFL1, PPP1CB, ACY3, CYP26A1, CEBPE, PLAU, PIP4K2A, AMPH, SCEL, TUG1, WSB1, CRTAC1,
COQ8A, PPP3CC, PI16, TAF8, TNFRSF6B, MAP3K13, FAF2, ADAMTS5, SLC6A7, SNRPN, WNT2, PSMC5, TRPA1, CD58, SEMA7A, NFE2L1, ODF2, MYOM1, TRPM8, NTRK2, KCNAB1, NECTIN1, SIN3A, PIK3C3, BOK,
ZNHIT2, ESPN, PPP1CC, NPL, THBS4, POU3F1, VRK1, ISL1, GJC2, STRA6, APOBEC3C, GCNT4, ZNF148, NELL1, SCN2B, TIPARP, HDAC1, TBX21, DPYSL2, PPP3CA, ADCY3, FGF4, MEP1A, OTOF, EGLN1,
IL33, HAO1, PSMC1, NRCAM, PPEF1, IL1R1, TAAR8, PCP2, ATP5F1A, WNK2, NCR1, THY1, PLK2, TWIST2, NUMA1, GTF2H1, GTF2F1, COX8A, CIDEC, CYP7A1, DBF4, GYPA, TSPYL1, FBLIM1, FEZ1,
DNASE1L1, NR1H3, DLST, PSMD13, IDH1, DDX10, SEMA4F, WNK3, SYN1, KCNJ6, ESM1, VILL, KYAT3, HOOK3, NEUROD6, MAB21L1, TCHP, MMS19, RSF1, CLN8, PANX1, NONO, NT5C, PRKCA, PTH1R,
REM1, IGLV2-8, CDC23, NMB, PDE9A, CD3E, PLEKHF1, ST13, PBX1, SYN2, KCNJ8, MEOX2, NUP153, HYLS1, ATP13A1, PAK2, RHOA, GNRHR, TRPM1, CSPG4, FTMT, LRRC26, PVR, B3GALT4, ATP5F1D,
SDS, JPH4, IRX6, LIN7C, TMSB10, GRIN1, PRB2, STAM, IRX1, CD207, B4GALT6, FXYD5, P2RX7, PKIB, TMEM51, OR5K2, RAI2, PUF60, SLC34A3, PIGR, BAG2, CYP4V2, TIMM9, IRAK4, SMARCA5,
CXCR4, BATF, RPL3, LAPTM4B, CARD11, AGPAT1, TRIM47, YBX1, SERPINF2, DCTN4, ACT, ANO9, FHOD1, MVP, AP1M1, GCNT1, ATF3, SLC2A4RG, GPAT3, ADGRB3, PDGFRL, TDO2, ETV4, DLX4, CES1,
PITPNB, CDK5R2, B3GALNT1, MLF2, UGT1A7, IGFBP1, TCL1B, ASPSCR1, PAX5, YARS2, SP6, EXTL3, UGT1A9, SCRT1, KCNMA1, SEMA5A, TYMS, RND1, NEUROG3, KRT8, IGLC3, FKBP10, KLF6, MYOT, COX11,
RRN3, IFITM1, CTNNAL1, CALCR, XRCC2, CIAO1, BAZ1B, FBXO44, SLK, TRPV2, DENND2B, GZMA, JAML, RPRM, ANKRD23, CAMK2G, BTG3, OVGP1, TBX6, NMU, YWHAG, KCNJ13, POTEF, AVEN, TNS3,
PPP1CA, MYRF, RELB, MMACHC, TRIB1, SYTL5, MRPL58, EDN2, AIFM1, POTEI, IGLV5-52, MAP3K12, F2R, FPR1, SERPINB6, CENPF, BNIP3, SYCP1, CTCFL, ZDHHC14, OR10K2, RASD1, ACYP2, PLAG1, PRKCZ,
HUS1, STX1A, ATG14, YARS1, TNFRSF1B, CISD1, IRF5, WNT5A, RB1CC1, DAB2, NEK2, ITM2B, TK2, CTRB1, MARK3, CHPF, TIA1, AREG, CEACAM3, DPAGT1, ACO1, AQP11, SEMG1, FLVCR2, ATP1B1,
GJA5, IL33R, RTN3, EEF2K, CREG1, PDIA3, RING1, ACOX3, SLC38A4, CHRM1, AIPL1, POSTN, COMMD7, COQ7, MIRLET7B, CALCOCO2, DPH2, FCER1A, KCNK10, USP28, PRAMEF6, NAT1, NEDD9, HES4, SLC25A6,
SPINT2, ART5, PIK3R1, PPP4C, SERPINI2, SLC5A5, MAPK8IP1, UQCRFS1, GJC1, CCP110, PAX8, LATS2, CTTNBP2, FOLH1B, MAD2L2, ZNF165, RAP1B, RALB, SET, ZDHHC9, MEOX1, ACKR5, NFE2, STRAP, GADD45B,
SPDEF, CXCL12, SFN, SOX18, ADCY8, HSPA5, DEFB103A, NINJ1, POU3F3, SGCA, NEO1, NEFM, PPP2R1B, FRY, PAX4, GRK1, ATAD5, IRX3, CXCL13, HRK, REPS2, HOXB7, BCL2A1, ZEB2, ST3GAL3,
CYP2D7, PCP4, SAE1, DMP1, TRIM5, SCP2D1, FLOT1, KIF1A, CDKN2D, BMP6, GPAA1, NEK6, SNAP23, WIF1, UHRF2, MRTFA, NDRG4, NMNAT3, CEBPZ, PDCD10, GPM6A, PRG1, TNFRSF10C, LAMP3, IGHV4-34,
PDE4C, CYP2D6, THEM4, BMPR1B, H2AZ1, H1-2, SLC8A1, TINF2, CAPN10, CAPN7, PUS1, AKT2, CACNG1, CNOT1, HDAC11, RPIA, DEFB103B, THUMPD1, IRF3, SFRP5, HOOK2, HOXD1, ANGPT2, CMA1, SHD,
GJA8, TPT1, CYP3A5, CD69, NLGN1, POU4F1, AATF, SLC18A3, KLK15, TNS2, TLR1, PRSS21, FCGR2B, ACP1, UGDH, ARPP19, IER3, NDRG2, FIS1, S100A5, RGS2, BEST2, HAT1, PKIA, HAVCR2,
ISG20, CNTN2, NFKBIL1, HLA-DPB1, IFNB1, CCNF, SHANK2, CXCL14, HNRNPU, MIR26B, ISG15, MCM7, ANXA10, ARC, MINDY3, SNX1, NMNAT2, MIR183, TRPC5, HPX, SCAI, METAP2, PIP5K1B, SIGLEC14, LGALS9,
MGLL, NR4A2, MAGED2, NKX2-5, CDIPT, RELA, AMFR, SZRD1, ULBP3, OVOL2, TNFRSF25, PFDN4, MXD1, KDM2B, HPGD, EFNA1, CHCHD4, SNRNP200, LY75, IL10RB, DBI, FCGR3A, MTDH, FBXO17, MLXIPL,
SLC3A2, PLEKHN1, GZMB, CUX2, ROBO1, CXCL10, CXCL11, SENP6, GDF11, CMAS, ST3GAL6, PDP1, ABCB11, MIR184, NUAK1, FOXP1, TBXA2R, PLA2G10, GNAO1, ELL, TSEN54, GJA4, PRX, GRK6, CACNA1F,
HPGDS, HOMER2, FMNL3, ARG1, CRCP, NALCN, NEDD8, PRPS1L1, HTR1A, ARHGEF2, ID3, USB1, MST1R, EHF, ZDHHC8, EEA1, UGT2B11, FAM120B, TARM1, CXADR, TWSG1, ONECUT1, PAM, ARRB1, PSEN1,
DYNLT1, RORC, SYT4, RAB3GAP1, KLK8, UGT2B10, KIF5B, CKAP4, ABL2, CFAP100, GLRX, SLC22A3, HBEGF, PRKRA, MASP2, HK2, ATG4B, CD93, SNAI1, PTK7, HOXC6, CSF1, MRI1, CARTPT, ROCK1P1,
HEY1, HPCA, MMP13, ATP8B1, DUSP10, FNTA, PTK2B, ITCH, DEFB106B, ARVCF, NAPEPLD, MYC, ZNF410, TTBK1, VAMP2, BAG1, CFAP52, HS3ST2, BTF3, FAP, DEFA5, UGT2B15, GORASP2, GLE1, HTRA1,
SBF1, DPEP1, SLC36A3, SEMA3A, NDN, SULF2, TNFSF13B, IDO1, ABCD4, NAA10, PLA2G6, ZNF397, BRAP, MUC6, HLA-DQB1, DSCAM, RAE1, SAP30, BRF1, DLD, ENPP3, KCP, SLC25A1, DMRT1, B3GAT2,
TNFRSF10B, ETV5, PDE1A, HACE1, ETHE1, RAPGEF5, TEAD2, MATN2, CYP1A2, CEP57, UTP15, LRIG1, ZNF77, CAMLG, EPAS1, ZFYVE26, TPM4, SLC2A12, DNAJB12, RREB1, CSNK1D, SLC2A3, CCL3, NLK, CNMD,
KDM5A, FBLN2, SCARF2, ATG7, C9, TNMD, SCTR, TOP2A, PRODH, IGFBP7, SDF4, HYCC1, IRF1, TAX1BP1, HEXB, LAD1, CR2, EGF, HNMT, CNNM4, SLC22A2, VTI1B, DGKI, PRG4, IFITM5,
KIF23, RO60, IL4, SULF1, PSME2, RBM23, SERPINI1, CHKB, RETREG1, ARHGAP26, BCR, VNN2, SIRPA, UGT2B4, CAMK1, PSMB3, FBLL1, AZU1, EPS8L3, MYOG, DERL1, SAMD11, ADK, CD81, SREBF2,
GDA, SRSF5, NUB1, ADRA2C, SPAG11A, PPP1R9B, HR, CAV2, SLC35B4, FMN2, VAMP3, DDC, NAMPT, GUK1, WEE1, PDSS2, PDCL, BIRC3, G3BP1, DCPS, ASNS, PPARD, HSPG2, VRK2, SEPTIN8,
DCTN2, P2RY6, TRPV1, STAC, CD48, BRAF, SIK2, BCAP31, PAPSS1, DNASE2, GRID2, SNED1, RALA, XBP1, SGCZ, PCLO, BCKDK, ELAVL4, ENO3, SIX4, PCBP2, ARG2, SLC6A2, NKRF, NBPF10,
STAT4, SERPINH1, CCL5, BMP2K, ACE2, CSNK2A2, SP8, MCM4, LIMD1, RYBP, TSHB, YWHAQ, IKZF1, BNIP2, EDNRA, SARNP, SLC37A4, EP400, FGF21, DPP7, BATF2, CA1, ITGAV, CRABP1, DSE,
FASN, SYNE1, ZSCAN1, SLC4A9, COPS5, DGKE, CSNK2B, SOD3, TOMM40, MDM4, PIGM, CASP10, GGA3, AGER, MAST4, PTPRA, ICAM3, HLCS, NUMB, PTN, RRM2, THBS2, DNASE1L3, LSAMP, PPARA,
CPEB1, ESRRG, LMF1, EEF1A2, GMFB, DR1, LDLRAP1, KLRK1, CTNNA1, ABCD1, HSD11B1, E2F3, AQP9, VPS4A, ADAMTS13, JUNB, TBC1D24, CST7, AIF1, CFAP74, HLA-DRB1, CD24, MIR210, ZNF407, RBM5,
CYB5R3, SLC6A15, RARB, POMT1, CDH17, CREM, WDHD1, SFTPC, HMGA2, XPO5, MCAT, GYS1, FAS, SEC23A, WWC1, KRTAP10-9, ATP2B3, ELP3, SPAG11B, ARHGAP18, CRYBB3, KAT8, CUL1, CELSR3, CAND2,
NEUROG1, TCN2, TREM1, SEM1, MOCOS, NRP2, RAPGEF4, UROD, PTPRT, C1QTNF12, VWA2, HTR3A, HOXD9, TP73, TRPM3, IRAK1, KCNF1, IPO13, NCR3, DKK3, NDUFS4, RFX6, PGAM2, PGF, PER3,
TREM2, NDUFA9, HSD3B1, MAP2K6, PPBP, CFLAR, MCCC2, IGHV4-39, NOP10, UFD1, MYOD1, GPANK1, CPN1, ZNF396, GRP, DISC1, CD46, SLCO2B1, FLT1, DLL4, AGTR2, DNASE2B, BOD1, RCC1, GGNBP1,
LAMA2, DMBT1, MIF, KCNH5, MEF2D, UNC80, CX3CL1, FZD7, PARG, HMGA1, SFSWAP, MOCS3, CSF2RA, UNC5C, CLEC10A, PIK3CG, HOXA9, CRTC1, SLC38A8, DEFA4, HCFC1, CCND2, MAPK9, ATP5PO, CACNA1G,
PTP4A1, NPEPPS, SETDB1, LYN, APP, PRIMA1, TP53INP1, ANO10, CKMT2, ST20, WDR5, LOXL2, ID2, SMOC1, ANXA2, IL2RA, RAD9A, TIE1, FICD, MGST1, SAV1, INSL3, KLF2, WNT9B, CYP24A1,
ZCCHC14, THBD, PRRC2A, TP53AIP1, EIF2B1, PGRMC1, MMD, STMN2, PLXND1, SPATA21, GAB2, KDM1A, APOC3, EREG, PDCD1, VIPR1, PDX1, CD8B, SYVN1, HLA-DQB3, WASHC5, INHA, UHRF1, KIF1B, TSC22D3,
MUC12, MELK, SPAST, RRAS2, CLU, MARCHF7, SOCS2, CHRNA7
